Disease: Fanconi anemia complementation group P
Species: Drosophila melanogaster
Database: Alliance of Genome Resources disease annotations
Description: A Fanconi anemia characterized by increased chromosomal instability, progressive bone marrow failure and in some cases skeletal abnormalities that has material basis in homozygous or compound heterozygous mutation in the SLX4 gene on chromosome 16p13.3.
Identifier: DOID:0111092
Synonyms: FANCP; SLX4-RELATED CONDITION
Parent terms: is a autosomal recessive disease; is a Fanconi anemia
Evidence codes: IEA electronic annotation

Associated genes (1):
- mus312 (mutagen-sensitive 312): implicated via orthology, IEA based on SLX4 (Hsa), Slx4 (Mmu)
